Relations of Homo sapiens UPP1 in curated interaction databases, through Pathway Commons

UPP1 interacts with A2ML1 (BioGRID) [PMID 33961781]; ALMS1 (BioGRID) [PMID 33961781]; ANAPC7 (BioGRID) [PMID 33961781]; ARMCX5 (BioGRID) [PMID 33961781]; BBS2 (BioGRID) [PMID 33961781]; BLTP2 (BioGRID) [PMID 33961781]; BRCA2 (BioGRID) [PMID 33961781]; BRD4 (BioGRID) [PMID 32416067]; CCR1 (BioGRID) [PMID 33961781]; CRYAA (BioGRID) [PMID 24453475]; CTDP1 (BioGRID) [PMID 12036313]; CTPS2 (BioGRID) [PMID 33961781]; CUL7 (BioGRID) [PMID 33961781]; CUTA (IntAct/BioGRID) [PMID 28514442, 33961781]; E2F1 (IntAct) [PMID 34591642]; EFTUD2 (BioGRID) [PMID 28515276]; EGFR (BioGRID) [PMID 25754235]; FCSK (BioGRID) [PMID 33961781]; FDFT1 (BioGRID) [PMID 33961781]; FHL1 (BioGRID) [PMID 33961781]; FNDC5 (BioGRID) [PMID 33961781]; GNB2 (BioGRID) [PMID 37689310]; GPAT2 (BioGRID) [PMID 33961781]; GPD1L (BioGRID) [PMID 26344197]; GTF3C5 (BioGRID) [PMID 33961781].
UPP1 interacts with HAUS6 (BioGRID) [PMID 33961781]; HERC1 (BioGRID) [PMID 33961781]; HNRNPU (BioGRID) [PMID 35831314]; HRAS (IntAct) [PMID 34591642]; HSPA8 (BioGRID) [PMID 32687490]; IRAK1 (BioGRID) [PMID 33961781]; KCMF1 (BioGRID) [PMID 33961781]; LRRC45 (IntAct/BioGRID) [PMID 28514442]; MARCHF7 (BioGRID) [PMID 33961781]; MCM2 (BioGRID) [PMID 25963833]; MPST (BioGRID) [PMID 22939629]; MTMR4 (BioGRID) [PMID 28675297]; MTUS1 (BioGRID) [PMID 33961781]; NUDCD1 (IntAct) [PMID 29021621]; OBI1 (BioGRID) [PMID 33961781]; OR2A4 (BioGRID) [PMID 33961781]; PASK (BioGRID) [PMID 33961781]; PPIP5K1 (BioGRID) [PMID 33961781]; PPOX (BioGRID) [PMID 33961781]; PPP2R2B (BioGRID) [PMID 33961781]; PPP2R5A (BioGRID) [PMID 33961781]; PPP2R5B (BioGRID) [PMID 33961781]; PPP2R5D (BioGRID) [PMID 33961781]; PRR14L (BioGRID) [PMID 33961781]; PSMD10 (BioGRID) [PMID 33961781].
UPP1 interacts with PTPN14 (IntAct) [PMID 22898364]; RECQL4 (BioGRID) [PMID 33961781]; RIC8B (BioGRID) [PMID 33961781]; RICTOR (BioGRID) [PMID 33961781]; RPAP1 (BioGRID) [PMID 33961781]; RPE (BioGRID) [PMID 26344197]; SASS6 (BioGRID) [PMID 35831314]; SETX (BioGRID) [PMID 33961781]; SMU1 (BioGRID) [PMID 37689310]; SSUH2 (BioGRID) [PMID 33961781]; TANGO6 (BioGRID) [PMID 33961781]; TBC1D4 (BioGRID) [PMID 33961781]; TP53BP1 (IntAct/BioGRID) [PMID 29656893]; TRIM32 (BioGRID) [PMID 33961781]; TRIM67 (BioGRID) [PMID 36215168]; TUBA1A (BioGRID) [PMID 33961781]; TUBB8 (BioGRID) [PMID 33961781]; UBC (BioGRID) [PMID 27182664]; UBE2D1 (BioGRID) [PMID 22939629]; UBR4 (BioGRID) [PMID 33961781]; UCK2 (BioGRID) [PMID 22939629]; USP34 (BioGRID) [PMID 33961781]; VIM (BioGRID/HPRD) [PMID 11278417]; VPS18 (IntAct/BioGRID) [PMID 26496610]; WBP2 (BioGRID) [PMID 22939629].
UPP1 interacts with WDR45B (BioGRID) [PMID 22939629]; WDR59 (BioGRID) [PMID 33961781]; YRDC (BioGRID) [PMID 22939629]; ZNF195 (BioGRID) [PMID 33961781]; ZNFX1 (BioGRID) [PMID 33961781].